# microtubule severing

Organism: Bos taurus
Source: Gene Ontology annotations
Aspect: biological process
Evidence codes: IBA biological aspect of ancestor; IEA electronic annotation; ISS sequence or structural similarity

The process in which a microtubule is broken down into smaller segments. Severing enzymes remove dimers from the middle of the filament to create new ends, unlike depolymerizing kinesins that use ATP to uncap microtubules at their ends.

Genes annotated directly (4):
- FIGN (fidgetin, microtubule severing factor): involved in, IBA
- KATNA1 (katanin catalytic subunit A1): involved in, IEA; IBA
- FIGNL2 (fidgetin like 2): involved in, IBA; IEA
- SPAST (spastin): involved in, ISS; IBA; IEA

Genes annotated directly: involved in, IEA (4):
KATNAL2, LZTS2, KATNB1, KATNAL1

Identifier: GO:0051013
Parent terms: is a microtubule cytoskeleton organization
